aryl-alcohol dehydrogenase (NAD+) activity
Macaca mulatta, Gene Ontology annotations

Catalysis of the reaction: an aromatic alcohol + NAD+ = an aromatic aldehyde + NADH + H+.

Identifier: GO:0018456
Parent terms: is a alcohol dehydrogenase (NAD+) activity
Aspect: molecular function
Evidence codes: IEA electronic annotation

Genes annotated directly (2):
- ADH1A2 (alcohol dehydrogenase 1A2 (class I), alpha polypeptide): enables, IEA
- ADH5 (alcohol dehydrogenase 5 (class III), chi polypeptide): enables, IEA
